Relations of Saccharomyces cerevisiae PEX5 in curated interaction databases, through Pathway Commons

PEX5 interacts with CCR4 (BioGRID) [PMID 29158339]; ECI1 (BioGRID) [PMID 11302517]; FBP1 (BioGRID) [PMID 16007078]; GAR1 (IntAct/BioGRID) [PMID 18467557]; GDE1 (IntAct/BioGRID) [PMID 11805837]; NAB2 (BioGRID) [PMID 19840948]; NHP2 (IntAct/BioGRID) [PMID 18467557]; NOC4 (BioGRID) [PMID 29361028]; NOP10 (IntAct/BioGRID) [PMID 18467557]; NOP58 (BioGRID) [PMID 21558325]; PEX1 (IntAct/BioGRID) [PMID 16007078, 16911527, 26842748, 29321502]; PEX10 (IntAct/BioGRID) [PMID 12667447, 15456864, 16849337]; PEX12 (IntAct/BioGRID) [PMID 11370741, 12667447, 15456864, 16849337, 25162638]; PEX13 (IntAct/BioGRID) [PMID 8858166, 8858167, 10087260, 11071920, 11101511, 12453410 and 7 more]; PEX14 (IntAct/BioGRID) [PMID 9094717, 9312008, 10087260, 12667447, 12876220, 15456864 and 8 more]; PEX19 (BioGRID) [PMID 12876220]; PEX2 (IntAct/BioGRID) [PMID 12667447, 19687296]; PEX3 (BioGRID) [PMID 16849337]; PEX6 (IntAct/BioGRID) [PMID 16007078, 16911527, 26842748, 29321502]; PEX7 (BioGRID) [PMID 8670791, 9094717, 9425153, 10087260]; PWP2 (BioGRID) [PMID 24823796]; SNU13 (IntAct) [PMID 29054886]; SPC25 (BioGRID) [PMID 17634282]; SSA1 (IntAct) [PMID 19536198]; SSA2 (IntAct) [PMID 19536198].
PEX5 interacts with URB1 (BioGRID) [PMID 24823796]; UTP15 (BioGRID) [PMID 24823796]; UTP18 (BioGRID) [PMID 24823796]; UTP6 (BioGRID) [PMID 24823796].